ORC3 (origin recognition complex subunit 3)
Saccharomyces cerevisiae, TFLink, small- and large-scale evidence

Targets (799):
AAC1, AAC3, AAH1, ABF2, ACA1, ACC1, ACF2, ACO2, ACS1, ACS2, ADD37, ADD66, ADE1, ADE3, ADH1, ADH2, ADI1, ADO1, ADR1, ADY2, AEP3, AGE2, AGP1, AIM17, AIM2,
AIM34, ALD3, ALD5, ALD6, ALP1, ALT1, ALT2, AMN1, ANP1, ANT1, APD1, APE4, APL4, APM3, AQR1, AQY1, AQY2, ARA2, ARC15, ARC35, ARD1, ARE2, ARG7, ARG80, ARL3,
ARO2, ARO3, ARP2, ASK1, ASK10, ATG19, ATG34, ATG40, ATO2, ATO3, ATP1, ATP11, ATP12, ATP7, AVT3, AVT5, AYR1, BAT2, BDF2, BEM1, BER1, BMH2, BNR1, BOI2, BSC1,
BUB1, BUB3, BUD17, BUD21, CAB4, CAP1, CAR1, CAT2, CBF1, CBP3, CCS1, CCW12, CCW22, CDC12, CDC13, CDC14, CDC21, CDC33, CDC53, CDC6, CHC1, CIN1, CIT1, CIT2, CIT3,
CKS1, CLB1, CLB6, CLC1, CLN1, CLN3, CMC1, CMK2, COA2, COA6, COP1, COR1, COS111, CRC1, CRP1, CRS5, CSR2, CTA1, CTK3, CTL1, CTT1, CUE4, CUE5, CUP1-1, CUP1-2,
CUP2, CUP9, CUZ1, CWC22, CWP2, CYC3, CYC8, CYT1, CYT2, DAN1, DBR1, DCI1, DCP1, DCP2, DDR2, DIA1, DIA3, DIG1, DIP5, DLD2, DOT5, DOT6, DRS1, DUR3, DUS3,
DYN2, EAR1, ECI1, ECM13, ECM29, ECM3, ECM31, ECM33, EDC2, EEB1, EFT1, EGT2, ELO1, ELP4, EMC4, EMP24, ENA1, ERG1, ERG11, ERG20, ERG25, ERG3, ERG8, ERJ5, ERO1,
ERR3, ESA1, ETR1, FAA1, FAA2, FAA4, FAB1, FAS1, FBP1, FCF1, FDH2, FET3, FIT2, FLC2, FMP45, FMP48, FOL3, FOX2, FPR4, FRE2, FRE8, FRK1, FRS2, FSH1, FTR1,
FUM1, FUN12, FZF1, GAC1, GAD1, GAL1, GAL10, GAT1, GAT2, GCV1, GCV3, GDH1, GDT1, GEP3, GET2, GET3, GIC2, GID8, GIM5, GIP3, GIS1, GLC3, GLN1, GLO1, GLT1,
GLY1, GND2, GNP1, GOS1, GPT2, GPX2, GRE1, GRX1, GSC2, GTR1, GTT3, GUA1, GUP2, GUT1, GVP36, GYP6, HAM1, HAP1, HAP2, HAP4, HBT1, HEM4, HFD1, HHF1, HHT1,
HIF1, HIR1, HIS3, HLR1, HMO1, HOG1, HOR7, HRK1, HSH49, HSL7, HSP12, HSP26, HSP31, HSP32, HSP33, HST2, HTA1, HTA2, HTB1, HUA1, HXK2, HXT11, HXT3, HXT5, HYP2,
ICL1, ICT1, IDP2, IDP3, IES6, IFA38, IGD1, IKI1, ILV2, INM1, INO1, IPI3, IPT1, IRA2, IRC15, IRC7, ISM1, ISU1, ISU2, IZH1, IZH2, IZH4, KEL3, KIN1, KIN3,
KIN4, KNH1, KNS1, KRE1, KSP1, KTI12, LDH1, LEE1, LEU4, LIP2, LPX1, LSB1, LSC2, LSM1, LSM3, LSM5, LSM7, LSP1, LYS9, MAK16, MAK31, MAL11, MAP2, MBR1, MCH4,
MCM1, MCM4, MCM6, MCR1, MDH1, MDH2, MDH3, MDJ1, MDS3, MDY2, MED1, MEF1, MEI4, MET13, MET4, MGA1, MGM101, MHP1, MIC12, MIC19, MIC27, MKS1, MLC1, MLP2, MLS1,
MMM1, MMP1, MNN1, MNN2, MNN4, MOD5, MOH1, MOT2, MOT3, MPC3, MRE11, MRF1, MRH4, MRP51, MRP8, MRPL10, MRPL17, MRPL31, MRPL35, MRPL4, MRPL51, MRPL9, MRPS16, MRPS35, MRS3,
MRX3, MSB2, MSC1, MSC6, MSN2, MSN4, MSS1, MSS4, MTD1, MTH1, MTL1, MTR2, MTW1, MUM3, NAG1, NAP1, NCE102, NCP1, NDE1, NDL1, NET1, NIT3, NKP1, NMT1, NNK1,
NNT1, NOC3, NOG1, NOP12, NOP56, NOT5, NPT1, NRG1, NTE1, NTH1, OAC1, OAF1, OAF3, OCA1, OCA5, OLE1, OPI10, OPY1, ORC3, OSW2, OYE2, PAA1, PAC1, PAI3, PAN5,
PCA1, PCK1, PCL1, PCL9, PCM1, PCS60, PCT1, PDR1, PDR15, PDR16, PDR17, PDR5, PDX3, PET127, PEX11, PEX18, PEX25, PEX5, PEX6, PFD1, PFF1, PFK2, PGA2, PHB1, PHM6,
PHM7, PHO11, PHO12, PHO5, PHO80, PHO85, PIP2, PIR3, PKH1, PLB1, PLB3, PMA2, PMI40, PMP1, PMP2, PMP3, PNC1, POG1, POR2, POT1, POX1, PPH22, PRB1, PRE10, PRE5,
PRE6, PRE7, PRE9, PRM4, PRM7, PRP28, PRS3, PRY1, PRY3, PSF3, PSP1, PTC7, PTK1, PTP3, PTR2, PUG1, PUP2, PUS2, PUT1, PUT2, PUT4, PXA1, PXA2, PYC1, QCR6,
QDR1, RAD16, RAD2, RAD23, RAD54, RAS1, RAS2, RAT1, RAV2, RBG1, RCF2, RCN2, RCR1, RDI1, REV7, RFA2, RFC3, RFC5, RFX1, RGI2, RGS2, RHO2, RHO3, RHO5, RIB3,
RIM101, RIM4, RIM8, RLP24, RLP7, RMD5, RMI1, RNA1, RNH202, RNR2, RNR4, ROT1, ROX1, RPB11, RPB5, RPC34, RPI1, RPL12A, RPL13B, RPL15B, RPL19A, RPL25, RPL26A, RPL39, RPL40A,
RPM2, RPN10, RPN8, RPS10A, RPS16A, RPS1A, RPS1B, RPS21B, RPS22A, RPS22B, RPS23A, RPS24B, RPS26B, RPS30B, RPS4A, RPS6A, RPS6B, RPS7B, RPT5, RRN11, RRN6, RRP42, RRP46, RRP7, RRP8,
RRT6, RSB1, RSF2, RSM10, RSM19, RSM7, RSN1, RTC3, RTC5, RTS3, RTT109, RVS161, SAM3, SAM35, SAM4, SAP4, SCD6, SCP1, SCS7, SCT1, SCW10, SDH1, SDL1, SDP1, SDS23,
SDS24, SEC17, SEC28, SEC72, SED1, SED5, SEO1, SER1, SET5, SFG1, SFK1, SFL1, SGA1, SGS1, SHE10, SHH3, SHH4, SHP1, SIC1, SIL1, SIP18, SIT4, SKI6, SKI7, SKS1,
SKY1, SLM4, SLM5, SLP1, SLS1, SLU7, SLX9, SMB1, SMK1, SML1, SMT3, SNA2, SND1, SND3, SNF11, SNO4, SNQ2, SNX3, SOH1, SOK2, SOR1, SPG4, SPO20, SPO24, SPO73,
SPP2, SPR1, SPS100, SPS18, SPS19, SPS22, SPT16, SPT8, SRB2, SRB8, SRN2, SRP40, SRV2, SSA3, SSA4, SSF1, SSU1, SSY1, STE13, STL1, STO1, STP3, STP4, SUE1, SUL1,
SUR1, SUR2, SUT1, SVL3, SVS1, SWI1, TAF14, TAF6, TAF7, TAF8, TBS1, TCB3, TDA1, TDA6, TEC1, TEF1, TEM1, TEP1, TES1, TFS1, TGL3, TGS1, THG1, TIF34, TIM13,
TIM21, TIM23, TIM50, TIP1, TIP20, TIP41, TKL2, TLD1, TMA17, TMC1, TNA1, TOA1, TOM71, TOS3, TOS4, TOS6, TOS8, TPD3, TPO1, TPO2, TPO3, TPO4, TPS1, TPT1, TRE2,
TRF5, TRM112, TRM13, TRM8, TRZ1, TSC10, TSL1, TUB3, TY3A-G, TY3B-G, TYE7, TYR1, UBA2, UBC6, UBX6, UFO1, UGA2, UGA3, UIP3, UME6, UPC2, USV1, UTH1, UTP14, UTR2,
VHR1, VHS1, VHT1, VID22, VID24, VMA2, VMA4, VMA7, VMA8, VNX1, VPS27, VPS33, VTC1, VTH2, VTI1, WHI2, WSC4, WTM1, WTM2, XBP1, XDJ1, YAK1, YAP1, YAP1802, YAT1,
YAT2, YCK1, YET1, YFH1, YGK3, YGP1, YJU3, YLF2, YND1, YNG1, YNK1, YPC1, YPK9, YPT10, YPT6, YRA2, YRB1, YRF1-6, YRO2, ZDS2, ZEO1, ZIM17, ZRG8, ZWF1
